# Calmodulin induced events

Organism: Homo sapiens
Source: miEAA, miRPathDB Reactome mature

microRNAs (8):
hsa-miR-1246 hsa-miR-17-3p hsa-miR-579-3p hsa-miR-331-3p hsa-miR-515-3p hsa-miR-664b-3p hsa-miR-181b-5p hsa-miR-1268a
